Organism: Saccharomyces cerevisiae
Source: YeastEnrichr library GO Biological Process 2018
Set type: genes annotated to a Gene Ontology biological process

Genes (11):
- CDC13 (telomere-binding protein CDC13)
- CDC48 (AAA family ATPase CDC48)
- NPL4 (nuclear protein localization protein 4)
- PIF1 (DNA helicase PIF1)
- PNC1 (nicotinamidase)
- PXR1 (telomerase inhibitor)
- SIR2 (NAD-dependent histone deacetylase SIR2)
- STN1 (Stn1p)
- TBF1 (Tbf1p)
- UFD1 (polyubiquitin-binding protein UFD1)
- UFD4 (putative ubiquitin-protein ligase UFD4)

Gene list: negative regulation of DNA biosynthetic process (GO:2000279)
